Small intestine_CT1_epithelial stem cell
Homo sapiens, Harmonizome dataset HuBMAP ASCT+B Annotations

Link: http://purl.obolibrary.org/obo/CL_0000036
Set type: cell type
Association: gene-cell type associations from curated genetic association studies
Measurement: association by various assays and literature curation

Genes (8):
ASCL2, BIRC3, CD34, CD44, CDHR1, LGR5, MYL9, SOX9
